Regulator (lncRNA or gene): CDR1-AS (CDR1 antisense RNA)
Species: Homo sapiens
Database: LncTarD

Positively regulated targets (2):
- REGª├: Breast cancer, ceRNA(miR-7), chemoresistance(+); PMID 31245927
- CCNE1 (cyclin E1): Breast cancer, ceRNA(miR-7), chemosensitivity(-); PMID 30884120

Negatively regulated targets (1):
- miR-135a: Urinary bladder cancer, sponge, tumor-suppressive function(+); PMID 29694981
